Relations of Homo sapiens ADAM11 in MSigDB transcription factor motif sets, through Pathway Commons

ADAM11 has its expression controlled by ALX1; ATF3; ATP12A; CDX2; CUX1; ETS1; FOXJ1; GTF2A1; GTF2A2; HAND1; HNF1A; LHX3; MAZ; MEF2A; MSX1; MYOD1; MYOG; PAX4; POU3F2; POU6F1; PRRX2; SP3; SPI1; SREBF1; STAT5B.
ADAM11 has its expression controlled by TBP; TCF3; TRAF4; VSX1; YY1; ZEB1; ZHX2.